Transcription factor: Sp1 (Sp1 transcription factor)
Species: Rattus norvegicus
Database: TransmiR v3, literature

Activated microRNAs (1):
- rno-mir-208a: cardiomyocytes, Luciferase reporter assay; PMID 38163563

Regulated microRNAs, direction not stated (1):
- rno-mir-31: PMID 26286729
